microRNA set: GO0000407 pre autophagosomal structure
Species: Mus musculus
Database: miEAA, miRWalk GO mature

microRNAs (7):
mmu-miR-324-3p, mmu-miR-26a-5p, mmu-miR-301b-3p, mmu-miR-541-5p, mmu-miR-340-5p, mmu-miR-149-5p, mmu-miR-297a-5p
